elongated spore
Schizosaccharomyces pombe, PomBase single-locus phenotype annotations

A cell phenotype in which a spore is longer than normal.

Identifier: FYPO:0001123
Synonyms: long spores
Parent terms: is a abnormal spore shape

Genes whose perturbation gives this phenotype (5):
- sst4 (ESCRT 0 complex subunit sst4): sst4delta (deletion, microscopy) PMID:17951524
- sst2 (AMSH-like ubiquitin-specific protease): sst2delta (deletion, microscopy) PMID:17951524
- vps28 (ESCRT-I subunit protein VPS28): vps28delta (deletion, microscopy) PMID:17951524
- vps20 (ESCRT-III subunit protein VPS20): vps20delta (deletion, microscopy) PMID:17951524
- sst6 (ESCRT I complex subunit Vps23): sst6delta (deletion, microscopy) PMID:17951524
